# inward rectifier potassium channel inhibitor activity (GO:0070320)

Organism: Rattus norvegicus
Source: miEAA, GO Annotations indirect mature

microRNAs (1):
- rno-miR-9a-3p
